# CLEC2D

Organism: Homo sapiens
Source: miEAA, NPInter mature

microRNAs (4):
hsa-miR-196b-3p, hsa-miR-4782-5p, hsa-miR-219a-5p, hsa-miR-494-3p
